GO term: negative regulation of protein kinase activity
Species: Xenopus laevis
Database: Gene Ontology annotations
Description: Any process that stops, prevents, or reduces the frequency, rate or extent of protein kinase activity.
Identifier: GO:0006469
Synonyms: down regulation of protein kinase activity; down-regulation of protein kinase activity; downregulation of protein kinase activity
Parent terms: is a negative regulation of protein phosphorylation; is a negative regulation of kinase activity; is a regulation of protein kinase activity
Child terms with annotated genes: negative regulation of protein tyrosine kinase activity (1); negative regulation of protein serine/threonine kinase activity (1); negative regulation of cyclin-dependent protein kinase activity (1)
Aspect: biological process
Evidence codes: ISS sequence or structural similarity

Genes annotated directly (1):
- rtraf.L (RNA transcription, translation and transport factor L homeolog): acts upstream of or within, ISS

Further genes annotated to more specific terms (2):
apc.L zgpat.L
